glycosaminoglycan biosynthetic process
Homo sapiens, Harmonizome dataset GO Biological Process Annotations 2025

The chemical reactions and pathways resulting in the formation of glycosaminoglycans, any of a group of polysaccharides that contain amino sugars. (Gene Ontology, GO_0006024)

Link: http://amigo.geneontology.org/amigo/term/GO:0006024
Set type: biological process
Association: gene-biological process associations from curated gene annotations
Measurement: association by literature curation

Genes (26):
UGDH B3GALT6 IL1B CSGALNACT2 XYLT1 B3GAT3 ABCC5 CEMIP EXT1 PXYLP1 B4GALT7 HS3ST1 HS3ST3A1 HEXA GALNT5 HAS2 XYLT2 EXT2 HAS3 CSGALNACT1 GCNT2 B3GAT2 HS3ST2 HS3ST3B1 B3GAT1
DDX18
